microRNA set: Lix1
Species: Mus musculus
Database: miEAA, miRTarBase mature

microRNAs (15):
mmu-miR-1195, mmu-miR-1199-5p, mmu-miR-139-5p, mmu-miR-1934-5p, mmu-miR-3082-5p, mmu-miR-3089-5p, mmu-miR-30e-5p, mmu-miR-324-3p, mmu-miR-5135, mmu-miR-665-3p, mmu-miR-706, mmu-miR-743a-3p, mmu-miR-743b-3p, mmu-miR-759, mmu-miR-804
